Relations of Homo sapiens HSD17B12 in curated interaction databases, through Pathway Commons

HSD17B12 interacts with ABI1 (IntAct/BioGRID) [PMID 31980649]; ACE2 (BioGRID) [PMID 34709727]; ADCK2 (IntAct/BioGRID) [PMID 32707033]; ADRB2 (BioGRID) [PMID 23798571]; AFG3L2 (BioGRID) [PMID 26344197]; AHSA1 (BioGRID) [PMID 26344197]; AIFM1 (BioGRID) [PMID 33961781]; AKAP1 (BioGRID) [PMID 34079125]; ALK (IntAct/BioGRID) [PMID 35384245]; ANKRD55 (BioGRID) [PMID 31620119]; ANLN (BioGRID) [PMID 31586073]; ANPEP (BioGRID) [PMID 34709727]; APOO (BioGRID) [PMID 32877691]; ARF6 (BioGRID) [PMID 34079125]; ARMC3 (IntAct/BioGRID) [PMID 30021884]; ATG16L1 (BioGRID) [PMID 30196744]; ATP1A1 (BioGRID) [PMID 26344197]; ATP1B1 (BioGRID) [PMID 26344197]; ATP5F1C (BioGRID) [PMID 26344197]; ATXN3 (BioGRID) [PMID 30455355]; AXL (IntAct/BioGRID) [PMID 35384245]; B3GAT1 (BioGRID) [PMID 34079125]; BECN1 (IntAct) [PMID 20562859]; BIRC3 (BioGRID) [PMID 30948266]; BSG (BioGRID) [PMID 34709727].
HSD17B12 interacts with CALR3 (BioGRID) [PMID 31056421]; CANX (IntAct/BioGRID) [PMID 29568061]; CCNF (BioGRID) [PMID 36114006]; CD177 (IntAct) [PMID 21193407]; CDC42 (BioGRID) [PMID 31871319]; CDK7 (BioGRID) [PMID 36042349]; CERS2 (BioGRID) [PMID 20937905]; CFH (BioGRID) [PMID 34943047]; CFTR (IntAct/BioGRID) [PMID 26618866, 36012204]; CHAT (IntAct) [PMID 32814053]; CKAP4 (BioGRID) [PMID 34079125]; CLEC4D (BioGRID) [PMID 34709727]; CLEC4E (BioGRID) [PMID 34709727]; CLN3 (IntAct/BioGRID) [PMID 20562859, 23464991]; CLPP (BioGRID) [PMID 32628020]; CNR2 (IntAct/BioGRID) [PMID 31616248]; COIL (BioGRID) [PMID 34079125]; COPA (BioGRID) [PMID 35271311]; COPB1 (BioGRID) [PMID 26344197]; COPB2 (BioGRID) [PMID 35271311]; COPE (BioGRID) [PMID 35271311]; CTBP1 (IntAct) [PMID 31041561]; CTCF (BioGRID) [PMID 30459231]; CTSB (BioGRID) [PMID 34709727]; CTSL (BioGRID) [PMID 34709727].
HSD17B12 interacts with CTSS (BioGRID) [PMID 34709727]; CUL3 (BioGRID) [PMID 35563538]; CYB5A (BioGRID) [PMID 31536960]; CYC1 (BioGRID) [PMID 26344197]; DDRGK1 (BioGRID) [PMID 32807901]; DDX24 (BioGRID) [PMID 35864588]; DPP4 (BioGRID) [PMID 34709727]; EGFR (BioGRID) [PMID 23956138]; EGLN3 (BioGRID) [PMID 26972000]; ELK1 (IntAct/BioGRID) [PMID 31980649]; ELOVL1 (BioGRID) [PMID 20937905]; ELOVL5 (BioGRID) [PMID 34079125]; ENG (IntAct/BioGRID) [PMID 31540324]; ERBB2 (IntAct/BioGRID) [PMID 35384245]; ERGIC1 (BioGRID) [PMID 34079125]; ETFA (BioGRID) [PMID 26344197]; FASN (BioGRID) [PMID 26344197]; FGFR3 (IntAct/BioGRID) [PMID 32814053, 35384245]; FHIP2B (IntAct) [PMID 34882091]; FLT1 (IntAct/BioGRID) [PMID 35384245]; FLT3 (IntAct/BioGRID) [PMID 35384245]; FLT4 (IntAct/BioGRID) [PMID 35384245]; FURIN (BioGRID) [PMID 34709727]; GJD3 (BioGRID) [PMID 34079125]; GSN (IntAct) [PMID 32814053].
HSD17B12 interacts with HDAC11 (IntAct/BioGRID) [PMID 23752268]; HECW2 (BioGRID) [PMID 24163370]; HERC2 (BioGRID) [PMID 29511261]; HIF1A (BioGRID) [PMID 27320910]; HLA-C (BioGRID) [PMID 33961781]; HRAS (IntAct) [PMID 32814053]; HSD17B11 (BioGRID) [PMID 34079125]; HSD3B7 (BioGRID) [PMID 34079125]; HSF1 (BioGRID) [PMID 36339263]; HSP90B1 (BioGRID) [PMID 26344197]; IFITM1 (BioGRID) [PMID 34709727]; IGF1R (IntAct/BioGRID) [PMID 35384245]; ILDR2 (BioGRID) [PMID 27353377]; INS (BioGRID) [PMID 32457219]; IPO5 (BioGRID) [PMID 26344197]; ITFG1 (BioGRID) [PMID 25437307]; JAK3 (IntAct/BioGRID) [PMID 32707033]; JMJD4 (IntAct/BioGRID) [PMID 24981860]; KLF16 (IntAct/BioGRID) [PMID 35140242]; KRAS (BioGRID) [PMID 34079125]; LAMP2 (BioGRID) [PMID 34079125]; LAMP3 (BioGRID) [PMID 34079125]; LGALS9 (BioGRID) [PMID 31995728]; LMAN1 (BioGRID) [PMID 34079125]; LMBR1L (BioGRID) [PMID 31073040].
HSD17B12 interacts with MAP2 (IntAct/BioGRID) [PMID 30021884]; MAPK7 (IntAct/BioGRID) [PMID 31980649]; MAPT (IntAct) [PMID 35063084]; MAX (BIND) [PMID 12808131]; MERTK (IntAct/BioGRID) [PMID 35384245]; MET (IntAct/BioGRID) [PMID 35384245]; METTL14 (BioGRID) [PMID 36597993]; MFSD4A (BioGRID) [PMID 33961781]; MMS19 (BioGRID) [PMID 22678362]; MS4A4A (IntAct/BioGRID) [PMID 30833792]; MTMR14 (IntAct/BioGRID) [PMID 27880917]; NCDN (BioGRID) [PMID 28561026]; NR2C2 (BioGRID) [PMID 30463901]; NRP1 (BioGRID) [PMID 34709727]; NSDHL (BioGRID) [PMID 35271311]; NTRK1 (IntAct/BioGRID) [PMID 25921289, 35384245]; NTRK3 (IntAct/BioGRID) [PMID 35384245]; OTUB1 (IntAct/BioGRID) [PMID 26752685]; P2RY6 (IntAct/BioGRID) [PMID 30833792]; PAK1 (IntAct/BioGRID) [PMID 31980649]; PANX1 (BioGRID) [PMID 34079125]; PDGFRB (IntAct/BioGRID) [PMID 35384245]; PHB1 (BioGRID) [PMID 26344197, 27025967]; PLEKHA4 (BioGRID) [PMID 31091453]; POMK (IntAct/BioGRID) [PMID 32707033].
HSD17B12 interacts with PPP2R1A (BioGRID) [PMID 26344197]; PRKN (BioGRID) [PMID 35256949, 35509820]; PSEN1 (IntAct/BioGRID) [PMID 25959826]; RAB1A (BioGRID) [PMID 26344197]; RAB1B (BioGRID) [PMID 26344197]; RAB2A (BioGRID) [PMID 34079125]; RAB5A (IntAct/BioGRID) [PMID 31980649]; RAB5C (BioGRID) [PMID 34079125]; RAF1 (IntAct/BioGRID) [PMID 31980649, 32707033]; RB1CC1 (BioGRID) [PMID 34226595]; RECQL4 (BioGRID) [PMID 29229926]; REEP5 (BioGRID) [PMID 34079125]; RHOA (BioGRID) [PMID 31871319]; RHOB (BioGRID) [PMID 34079125]; RHOF (BioGRID) [PMID 31871319]; RNF157 (BioGRID) [PMID 28655764]; RNF170 (BioGRID) [PMID 32614325]; RNF2 (BioGRID) [PMID 24457600]; RNF4 (BioGRID) [PMID 29180619]; RPL36 (BioGRID) [PMID 26344197]; RPN1 (BioGRID) [PMID 26344197]; RPN2 (BioGRID) [PMID 34079125]; RPS6KA5 (IntAct/BioGRID) [PMID 32707033]; RTN4 (BioGRID) [PMID 35271311]; RUFY1 (BioGRID) [PMID 36282215].
HSD17B12 interacts with SAR1B (BioGRID) [PMID 35271311]; SCD (BioGRID) [PMID 26344197]; SEC61A1 (BioGRID) [PMID 24981860]; SEC61B (BioGRID) [PMID 34079125]; SEC62 (BioGRID) [PMID 34079125]; SH3KBP1 (IntAct/BioGRID) [PMID 31980649]; SLC15A3 (IntAct/BioGRID) [PMID 30833792]; SLC16A1 (BioGRID) [PMID 24981860]; SLC16A11 (IntAct) [PMID 28666119]; SLC25A3 (BioGRID) [PMID 26344197]; SLC38A1 (IntAct) [PMID 25561175]; SNAI1 (BioGRID) [PMID 29331416]; SNCA (BioGRID) [PMID 36634849]; SNRNP70 (BioGRID) [PMID 29802200]; SOX2 (BioGRID) [PMID 34732716]; SPRTN (BioGRID) [PMID 33567341]; SQSTM1 (BioGRID) [PMID 30581152]; SRPK3 (IntAct/BioGRID) [PMID 32707033]; SRPRB (BioGRID) [PMID 24981860]; SSR1 (BioGRID) [PMID 34079125]; SSR3 (BioGRID) [PMID 26344197]; SYVN1 (BioGRID) [PMID 31056421]; TAF1 (BIND) [PMID 12808131]; TAX1BP1 (BioGRID) [PMID 33545068]; TBC1D32 (BioGRID) [PMID 32060556].
HSD17B12 interacts with TCTN2 (IntAct/BioGRID) [PMID 26638075]; TCTN3 (IntAct/BioGRID) [PMID 26638075]; TECR (BioGRID) [PMID 26344197]; TFRC (BioGRID) [PMID 34709727]; TIPARP (BioGRID) [PMID 35439318]; TMCO1 (BioGRID) [PMID 26344197]; TMED2 (BioGRID) [PMID 26344197]; TMPRSS11B (BioGRID) [PMID 34709727]; TMPRSS2 (BioGRID) [PMID 34709727]; TMPRSS4 (BioGRID) [PMID 34709727]; TNFSF8 (BioGRID) [PMID 33961781]; TOMM22 (BioGRID) [PMID 26344197]; TOP3B (BioGRID) [PMID 34709727]; TPTE (IntAct/BioGRID) [PMID 28330616]; TRIM14 (BioGRID) [PMID 29053956]; TRIM25 (BioGRID) [PMID 29117863]; TRIM67 (BioGRID) [PMID 36215168]; TSSK6 (IntAct/BioGRID) [PMID 32707033]; TUBA1A (IntAct/BioGRID) [PMID 29568061]; TYRO3 (IntAct/BioGRID) [PMID 35384245]; UBC (BioGRID) [PMID 16196087]; UBL4A (BioGRID) [PMID 23246001]; UBQLN1 (IntAct/BioGRID) [PMID 25416956, 32814053]; UBQLN2 (IntAct/BioGRID) [PMID 30442662, 32296183]; UFL1 (BioGRID) [PMID 32807901].
HSD17B12 interacts with UNC93B1 (IntAct/BioGRID) [PMID 30833792]; UQCRC2 (BioGRID) [PMID 26344197]; USP14 (BioGRID) [PMID 30425250]; VAPA (BioGRID) [PMID 35271311]; VAV1 (IntAct/BioGRID) [PMID 31980649]; VIPR1 (BioGRID) [PMID 33961781]; WARS1 (BioGRID) [PMID 26344197]; WDR5 (BioGRID) [PMID 33022573]; WWOX (BioGRID) [PMID 30619736]; YIPF5 (BioGRID) [PMID 35271311]; ZRANB1 (BioGRID) [PMID 35944360].